# Stromal Cells

Organism: Mus musculus
Source: miEAA, miRWalk Organs mature

microRNAs (3):
- mmu-miR-2861
- mmu-miR-21a-5p
- mmu-miR-3960
